Organism: Mus musculus
Source: miEAA, miRPathDB GO Biological process mature

microRNAs (2):
- mmu-miR-186-5p
- mmu-miR-142a-5p

microRNA set: negative regulation of cellular response to oxidative stress
